# MXD1 (MAX dimerization protein 1)

Organism: Homo sapiens
Source: ChIP-Atlas target genes
Method: ChIP-seq peaks within 1 kb of the transcription start site, averaged over public experiments; at most 1,000 genes are listed

Genes ranked by mean peak score (1000):
UTP20, RRP15, ARHGEF1, CCDC86, DHX37, G6PC3, TRUB2, COQ4, RBM19, QTRT1, METTL1, EEF1AKMT3, NLE1, EXOSC5, BCKDHA, ZCCHC4, NPAS4, VARS1, SRRM3, SPHK2, RPL18, GRWD1, HTR5A, SCFD2, GPATCH4,
MRPL12, KICS2, WDR4, NCBP3, UTP25, RRP12, LTV1, KDM1A, URB2, TAF5L, JRK, RRS1, IQSEC3, TBPL1, TIMM10, NME1-NME2, NME1, DPH1, ANAPC10, ABCE1, ATG101, ARL14EP, PCBP2, TFB2M, CNST,
SLC12A9, SNRPE, SMTN, URB1, XTBD1, RAB37, XKR7, SMYD5, PAK1IP1, C6orf52, PUS1, METTL18, FIRRM, RPS7, PFDN5, TRMT61A, CACYBP, LRRC47, PMS2, AIMP2, SH2B1, AEN, MRPS33, RRP8, ILK,
R3HCC1, COX7A2, MRTO4, EMC1, ZSCAN25, SRM, TMEM186, PMM2, PSME3, PGBD5, BRIX1, POLR1H, EEF1AKMT2, MDN1, RNF166, CTU2, ADPRS, UTP4, DERPC, CHTF8, MTRNR2L2, PNO1, WDR43, FDX2, EIF2D,
POLR3D, FBXW8, MDM4, UBXN6, PTPRS, SECISBP2, KLHL18, KIF9, RPS3A, ZNF48, PWP1, RRP9, PARP3, CIPC, MRPL3, WDR74, MYBBP1A, NOL6, INSM2, SPRYD4, LRRC59, TTC27, SUPV3L1, RBM25, POLQ,
HSP90AB1, PBRM1, GNL3, MRM1, RNF115, POLR3C, CRNKL1, CFAP61, EIF3G, PUM3, RABGGTA, SSRP1, BARHL1, PRKAR1B, IPO4, ZNF598, DUSP12, CPLX2, MAK16, GTF3C4, DDX31, MED20, BYSL, SLC25A26, SHC1,
CKS1B, TRMT6, MCM8, NOM1, EBNA1BP2, CFAP57, MTHFD1L, NOL7, PPAN-P2RY11, PPAN, NPM1, TRMT1, SMARCD1, RPSA, NEK4, MDC1, COPS9, ZNF202, HEATR1, RINT1, FARSB, COA1, NUCLEOLIN, ALG8, UBE2Z,
UQCC3, LBHD1, SEC14L1, KIF20A, BRD8, SNRPD1, SCYL3, NAT10, NKIRAS2, DNAJC7, MXD3, CELSR3, PNPT1, RANBP3, RABL2B, GAR1, PRICKLE4, FRS3, ERCC1, NOP14, GRK4, YLPM1, DHX8, NOC4L, DDX51,
RPS20, ODC1, ABCD4, CSNK1D, RRN3, TMA16, AP3D1, MPHOSPH10, MCEE, CHGB, PRKAB2, CHD1L, UCHL5, RO60, HSPA9, TLN1, CREB3, RPF2, ATIC, USP2, DIDO1, RNASEH1, POLR3E, PRPSAP1, NECAP2,
SUGP2, GOT2, ARMC6, UBFD1, EARS2, PAXBP1, TCOF1, ZBTB49, RPL36, LYAR, PES1, RCL1, POLR2J3, NIP7, COG8, PPAT, PAICS, CCT7, POLR1B, HSPH1, ZC3H10, PIGW, MYO19, TOMM22, PRPF18,
MRPL15, PRADC1, NRAS, PPP1R13L, POLR1G, MATR3, PPRC1, EEF1E1, FASTKD4, DYNLL1, IREB2, UTP15, NOP2, ANKRA2, MARS2, ZNF696, ZNF593, C1orf232, ANKRD46, TKFC, DDB1, PC, MTRNR2L8, NOL10, ZNF251,
POLR2C, SETD6, COPS4, EEF1AKMT4-ECE2, EEF1AKMT4, ALG3, RHOT2, EIF3B, POU2F1, ZNF497, TOP1, KNOP1, SRD5A1, NOP16, HIGD2A, RUNDC3B, PIGO, ATP5MJ, MRPS35, LARS2, XRN2, PDE8A, NTSR2, PGBD2, UFSP1,
ZSCAN30, MRPS10, ATP5MC2, ZKSCAN1, SF3A3, YBX1, IARS1, CHRNB2, NTMT1, INO80, COPS7A, KIF23, RIOX2, MEST, PRMT1, POLR1F, NDUFAF4, KLHL32, CCT2, ZNF3, DDX47, GDI2, CDIPT, RPIA, GTPBP4,
HSPBP1, DHX33, NDUFAF5, ESF1, PDSS1, AURKB, TWNK, MRPL43, ZNF783, NDUFB7, POFUT1, PLAGL2, SNX5, MGME1, RPUSD4, SIRAL1, ZNF142, BCS1L, LIG3, NUFIP1, GPALPP1, GTF3A, GABPB1, SLC9A8, MRPS28,
PFAS, TRAF6, RAG1, KLF16, INTS1, RRP1, MMP24, RUMY3, SH3GL1, GCFC2, RBM28, MAPK8IP2, ZNF148, MTHFD1, ABCF1, TIAL1, PCNA, CKMT1A, GLI4, TSPAN4, MAT2A, TXNDC9, EIF5B, L1CAM, CMSS1,
CLK3, UBE2J2, PTDSS1, MTERF3, PCOTH, MIPEP, THAP7, SLC30A6, NOC3L, DDX42, CCDC47, ZKSCAN8, YARS1, S100PBP, ZNF23, POLR2L, DPH2, RAD50, ARK2N, ZNF621, TRMT2A, RANBP1, SP4, XPO4, SRGAP2C,
RUMY2, TNFRSF21, COPS8, SRP68, LRPPRC, LARP4, RRP1B, HSF2BP, HIBCH, ZNF768, UBE2G2, TRIP11, EPOP, USPL1, TBCCD1, HMGB1, TOX4, SRGAP2, RAB2B, RUMY1, CNOT8, GTF2H3, EIF2B1, DNAJC30, BUD23,
TIMM44, ZBED8L, MAN1B1, TAB1, TFRC, SAAL1, LSG1, PUS7, RPL5, DIAPH1, HEMK2, WDR46, PFDN6, DNAJC11, ZKSCAN4, B3GAT3, NAA25, EIF2B3, ZNF398, SRGAP2B, RUMY4, SRPRB, PPIL1, C1QBP, QTGAL,
SYS1, DHDDS, MRPL40, HIRA, GFM1, NCSTN, COPA, C15orf40, GLRA1, ANAPC1, DNAJA3, NUTM2E, UBIAD1, PEX12, ZSCAN9, SLX1B, SLX1A, GCDH, BOLA2B, BOLA2, BIRC5, NME2, TUFM, CCNB1, KDM2A,
YTHDF2, HARS2, HARS1, DIMT1, SCAND3, TRMT61B, TBCB, POLR2I, WDR18, RNMT, MIMS1, FAF1, RPS5, PPIA, USP36, FAM156B, FAM156A, DDX46, OSGEP, APEX1, STYXL1, THOC5, RPP40, PABPC1, MARS1,
ARHGAP9, ZNF787, SUGT1, PHB2, SLC7A6OS, PRMT7, DTD2, GADD45GIP1, RAB4A, FAM133B, VMP1, PTRH2, UGGT1, STOML1, AARS2, UBA52, SNAP25, CAD, RNPS1, EPHA10, ZFP3, MON1A, CDCA4, ATR, GOLIM4,
LONP1, CATSPERD, BOLA2-SMG1P6, PHB1, CKMT1B, NOB1, CFDP1, NOCT, TRIP13, INTS4, BRD9, RPL11, PSMD6, MRPL1, RIOK1, PARL, CAGE1, EIF4H, ZSCAN16, TUBA1B, HSF1, BOP1, THOC1, ANAPC7, SUMF1,
SEPTIN2, HDLBP, COX10, IMP4, VMA22, MRNIP, UQCRC2, FPGS, VPS53, ZNF789, CHPF2, UCKL1, AMMECR1L, NDUFAF6, PRCP, ZFP62, IKZF3, ZBTB9, SEM1, LEMD3, CNPY3, PINX1, IPO7, EIF4A1, MRM3,
GLOD4, ELAC1, SLC25A10, ZNG1E, NSUN5, RBBP8NL, DUSP28, ANKMY1, GNAI2, CCDC92B, DIABLO, MTERF1, SRFBP1, FBL, MAD2L1, SNRPB, DDX21, NR2C1, DDIAS, ZNHIT6, TERT, RBM45, GEMIN7, PISD, GLRX5,
SDR42E1, DDX18, LYRM4, LDHA, FARS2, DDX10, PSMB10, TSFM, PRKDC, MCM4, MRPS15, MEGF8, SLC39A11, NOL8, CENPP, NDUFAB1, PPID, ZNF7, SLBP, TXNDC5, AKAP1, TIGD5, EEF1D, ZNG1C, RPS14,
FNTA, ING5, TSR1, SGSM2, HNRNPF, SLX9, HM13, CLNS1A, TRIM52, WTAP, SOD2, FAM3C, NOLC1, MXD1, SYT5, TXNL4B, DHX38, TSTD2, NCBP1, SLC39A6, SLC25A32, DZIP3, DCAF13, CIP2A, KATNA1,
PCNP, ANKRD36C, SGTA, SELENOH, PDCD2L, XYLB, UBE2Q1, PPA1, MDP1, DUS3L, CCNE2, TMEM267, GNL2, ZSCAN26, DDX49, COPE, LHFPL5, RSL1D1, ZNF501, THNSL1, HCFC2, GLT8D2, ZNF250, ZNF394, DPH7,
TIMM9, KIAA0586, PDE4A, ADK, SLC25A13, SURF6, SDAD1, EFTUD2, DNAAF19, WDR75, EIF4EBP1, RMND5A, RPL37A, REX1BD, QSOX2, NSFL1C, ZNF517, COQ8A, NKIRAS1, ERLIN1, ORC5, MTR, TTC5, RPL10, METTL3,
CD320, DGLUCY, WDR26, ZNF16, RPS6KA5, XPO5, POLH, NR1D2, ADAT1, RABGEF1, COMMD5, PEBP1, PIGU, TUBGCP3, IPO13, TSEN15, PALB2, DCTN5, TTF2, WDR81, PGAM5, CLUH, RPL22, DDX1, UBE2V2,
LAP3, ACTR6, THADA, IFRD2, ZNG1F, TOMM5, MCM7, CSPP1, CPSF1, AP4M1, NDUFC1, NAA15, ANKRD36, AKR1A1, DRG2, NFX1, MRPS17, GPN1, CCDC121, TCF4, PARG, TRAM1, ELAC2, DDX56, EPM2A,
RXYLT1, MBTD1, TCF20, DNA2, TRIAP1, TNPO2, POLD2, ADCK5, PDXDC1, ENOSF1, TXNL4A, RBFA, NAP1L4, MZT1, BORA, RUVBL1, TOMM40, ADRM1, AKAP11, RPS15, TMEM216, KPNA2, GEMIN5, ZBTB35, ATAD2B,
VGF, DHCR7, EIF3E, B9D1, PWP2, LOC102724159, COMMD1, CCT4, TENT4A, MECR, ITPA, ATP5MC1, LRP2BP, ANKRD37, ZMPSTE24, PNPO, MTFR2, L3HYPDH, JKAMP, PEX3, ADAT2, SGTB, NLN, JAGN1, C12orf43,
GTF3C3, VPS4A, ABCB6, SLC33A2, TMEM259, SLC39A9, ERH, PYCR3, ANGEL1, DKC1, PET117, KAT14, GARS1, TIGD1, EIF4E2, AP3M1, TSN, ZNF619, UNG, AATF, EXOSC6, OST4, HES3, WDR77, POGK,
ATP5PB, WDR90, NUF2, ACAD9, ST3GAL3, SCAP, DNAJC2, NAA20, MAX, NUDCD3, MYDGF, MRPS18B, CCDC59, FAM222A, PSMB7, INKA2, QTRT2, CCDC191, TBC1D12, PMS1, ORMDL1, ZKSCAN5, DDX20, ZNRF2, NOPCHAP1,
SASS6, SEC24A, STMN3, KMT2D, ZNF124, VPS26B, NCAPD3, TRIM37, SLC30A1, TBC1D13, SLC5A6, ATRAID, MAGOHB, TPRA1, MCM2, SLC39A14, EIF2S1, ATP6V1D, ZNF529, ATXN2, GATB, CEP295, SCRT1, ATAD3B, PDP2,
DHODH, GOSR1, PMVK, PSMD9, HPD, TRIM44, SLC19A1, MED4, ZNF771, POC1A, DRC2, AGFG2, REXO4, PARP1, FBXW9, ERICH1, XRN1, TMEM43, CHCHD4, YWHAG, SUMF2, SOX12, RPL36A-HNRNPH2, RPL36A, EXO1,
BTK, ZNG1B, GPCPD1, RAB35, PLEKHM3, HPCA, BLM, GGA1, CLCN7, SLC35A1, RAD9A, ZNF623, WDR36, ZCCHC7, RFC1, DPY19L4, SCO1, CEP120, ADPRM, USP14, RPL10A, NUP50, VPS52, RPS18, NBPF1,
RBM18, MRRF, DOHH, STX18, PIK3R3, TOMM6, MRPL24, HDAC2, DDX19A, RIDA, POP1, COG2, SLC30A5, LAMP1, IQGAP3, HERC3, ST3GAL1, SCRT2, TPCN1, DRC10, BMS1, IFT56, ADCK1, OGDHL, NHP2,
TPD52L2, PLK1, PLD6, SLC25A38, HIRIP3, IFT38, BZW2, ANKMY2, VPS35, PGP, CEP55, USP4, DYNC2I1, CCNA2, TSEN2, NT5DC3, DCAF4, NRL, DCAF11, NUP214, GTPBP10, FAM227B, DTWD1, ADSL, PYCR1,
GCN1, B4GALT7, TXLNA, PSMD3, GNAT2, AMPD2, AHCY, ZNF565, ZNF146, TTC4, LTBR, GET4, BCL7C, GDAP1L1, SELENOS, SACK1D, SEH1L, PRR14L, HK2, STOML2, SFXN4, PPP2CB, EVI5, CHRM4, URGCP
